ULK1
Homo sapiens, Harmonizome dataset Pathway Commons Protein-Protein Interactions

unc-51 like autophagy activating kinase 1.  (NCBI Entrez Gene Database, 8408)

Link: http://www.ncbi.nlm.nih.gov/gene/8408
Set type: interacting protein
Association: protein-protein associations from low-throughput or high-throughput protein-protein interaction data
Measurement: association by data aggregation

Genes (99):
- AGL (amylo-alpha-1,6-glucosidase and 4-alpha-glucanotransferase)
- AMBRA1 (autophagy and beclin 1 regulator 1)
- AMOT (angiomotin)
- ANKFY1 (ankyrin repeat and FYVE domain containing 1)
- ATG13 (autophagy related 13)
- ATG16L1 (autophagy related 16 like 1)
- ATG4B (autophagy related 4B cysteine peptidase)
- ATG5 (autophagy related 5)
- ATG9A (autophagy related 9A)
- BAIAP2L1 (BAR/IMD domain containing adaptor protein 2 like 1)
- BECN1 (beclin 1)
- C9orf72 (C9orf72-SMCR8 complex subunit)
- CDC37 (cell division cycle 37, HSP90 cochaperone)
- CEP170B (centrosomal protein 170B)
- CHD4 (chromodomain helicase DNA binding protein 4)
- CPVL (carboxypeptidase vitellogenic like)
- CTBP1 (C-terminal binding protein 1)
- DFFA (DNA fragmentation factor subunit alpha)
- EXOC2 (exocyst complex component 2)
- EXOC8 (exocyst complex component 8)
- FEZ1 (fasciculation and elongation protein zeta 1)
- FKBP4 (FKBP prolyl isomerase 4)
- FLCN (folliculin)
- FNIP1 (folliculin interacting protein 1)
- FOXO3 (forkhead box O3)
- G3BP1 (G3BP stress granule assembly factor 1)
- GABARAP (GABA type A receptor-associated protein)
- GABARAPL1 (GABA type A receptor associated protein like 1)
- GABARAPL2 (GABA type A receptor associated protein like 2)
- GANAB (glucosidase II alpha subunit)
- GFPT1 (glutamine--fructose-6-phosphate transaminase 1)
- GYG1 (glycogenin 1)
- GYS1 (glycogen synthase 1)
- HADHA (hydroxyacyl-CoA dehydrogenase trifunctional multienzyme complex subunit alpha)
- HK1 (hexokinase 1)
- HNRNPA2B1 (heterogeneous nuclear ribonucleoprotein A2/B1)
- HSBP1 (heat shock factor binding protein 1)
- LARS1 (leucyl-tRNA synthetase 1)
- LONP2 (lon peptidase 2, peroxisomal)
- MAP1LC3A (microtubule associated protein 1 light chain 3 alpha)
- MAP1LC3B (microtubule associated protein 1 light chain 3 beta)
- MAP1LC3C (microtubule associated protein 1 light chain 3 gamma)
- MAP3K5 (mitogen-activated protein kinase kinase kinase 5)
- MAP3K6 (mitogen-activated protein kinase kinase kinase 6)
- MAP4 (microtubule associated protein 4)
- MAST3 (microtubule associated serine/threonine kinase 3)
- MBP (myelin basic protein)
- MLF2 (myeloid leukemia factor 2)
- MLST8 (MTOR associated protein MLST8)
- MTA2 (metastasis associated 1 family member 2)
- MTOR (mechanistic target of rapamycin kinase)
- NFS1 (NFS1 cysteine desulfurase)
- NIPSNAP1 (nipsnap homolog 1)
- NIPSNAP2 (nipsnap homolog 2)
- NPEPPS (aminopeptidase puromycin sensitive)
- NRBF2 (nuclear receptor binding factor 2)
- NTRK1 (neurotrophic receptor tyrosine kinase 1)
- OCLN (occludin)
- PA2G4 (proliferation-associated 2G4)
- PARP1 (poly(ADP-ribose) polymerase 1)
- PARS2 (prolyl-tRNA synthetase 2, mitochondrial)
- PFAS (phosphoribosylformylglycinamidine synthase)
- PFKP (phosphofructokinase, platelet)
- PGK1 (phosphoglycerate kinase 1)
- PIK3CG (phosphatidylinositol-4,5-bisphosphate 3-kinase catalytic subunit gamma)
- PLK1 (polo like kinase 1)
- PPP1CA (protein phosphatase 1 catalytic subunit alpha)
- PRKAA1 (protein kinase AMP-activated catalytic subunit alpha 1)
- PRKAA2 (protein kinase AMP-activated catalytic subunit alpha 2)
- PRKAB2 (protein kinase AMP-activated non-catalytic subunit beta 2)
- PRKAG1 (protein kinase AMP-activated non-catalytic subunit gamma 1)
- PRKAG2 (protein kinase AMP-activated non-catalytic subunit gamma 2)
- PRKDC (protein kinase, DNA-activated, catalytic subunit)
- RALB (RAS like proto-oncogene B)
- RB1CC1 (RB1 inducible coiled-coil 1)
- RPS27A (ribosomal protein S27a)
- RPTOR (regulatory associated protein of MTOR complex 1)
- SDCBP (syndecan binding protein)
- SESN2 (sestrin 2)
- SH3GL1 (SH3 domain containing GRB2 like 1, endophilin A2)
- SH3PXD2A (SH3 and PX domains 2A)
- SIN3A (SIN3 transcription regulator family member A)
- SIN3B (SIN3 transcription regulator family member B)
- SMARCA4 (SWI/SNF related BAF chromatin remodeling complex subunit ATPase 4)
- SMC1A (structural maintenance of chromosomes 1A)
- SMCR8 (SMCR8-C9orf72 complex subunit)
- SQSTM1 (sequestosome 1)
- STIM1 (stromal interaction molecule 1)
- STIM2 (stromal interaction molecule 2)
- SYNGAP1 (synaptic Ras GTPase activating protein 1)
- TARS1 (threonyl-tRNA synthetase 1)
- TBC1D14 (TBC1 domain family member 14)
- TFRC (transferrin receptor)
- TRAF6 (TNF receptor associated factor 6)
- TRIM33 (tripartite motif containing 33)
- UBC (ubiquitin C)
- USP10 (ubiquitin specific peptidase 10)
- WASHC3 (WASH complex subunit 3)
- WDR41 (WD repeat domain 41)
